# hsa-miR-184

Organism: Homo sapiens
Source: Enrichr library TargetScan microRNA 2017
Set type: predicted targets of a microRNA
Resource: http://www.targetscan.org/

Genes (720):
PAGR1, RGMA, ALDH4A1, RTTN, VIPR2, PRR29, NELL2, ASXL1, GSK3A, MLEC, CRHR2, FBXO28, TMEM229B, NUTM2G, NAT9, CLDN6, FTCD, MSR1, NFKBIB, MRTFA, TFE3, CGREF1, SPIRE2, FBXL18, SLC15A2,
SF1, FAM107A, SMG7, NCOR2, ZSCAN25, NEURL1B, DESI2, MATN1, ZNRF3, NTNG1, PCDH10, ISLR2, CACNA1E, RAB3GAP1, SCGB3A1, TRIM41, PTTG1IP, PLXNA1, PARP9, HS3ST3B1, SIK1, DDIT4L, RAB15, RIMS4, DENND1A,
MAVS, UMPS, SNX18, RABGEF1, NETO1, TRMT9B, PLPP3, TP73, JHY, VPS53, ARFGAP1, GGA2, ARL3, PCSK6, CRABP2, TMPRSS6, CD79B, PANX2, AP2A2, TRIM27, DLX1, EDARADD, NAT10, ZNF865, ADAM22,
SLC22A12, ZNF492, NANOS1, DNAJC30, CPNE5, NLGN2, HPS1, TDRD1, CBX6, KCNK6, MYRF, UBE2QL1, DIO2, CLDN7, BCL2L1, ARHGAP6, QSER1, RNASEH1, EVI5L, KCTD10, SOBP, AMIGO3, TFCP2L1, CRISPLD2, ATP11A,
KCNC1, STRA6, ADCY2, H2BC14, HAND2, SLC5A1, FN3K, UPF1, TMEM150C, MMP16, VTI1A, GNAS, SMAD5, LRRC20, AMER3, INPPL1, PLEKHG4B, CYB561D1, GOT1, FSCN1, UNKL, BRSK2, SPECC1L, CX3CR1, CRAMP1,
PRMT2, CDC25A, LASP1, SH2B3, CPLX1, DVL3, SLC25A22, FXYD7, SEC16A, TMEM80, GNB4, LINC02897, NTMT1, PDXK, HOXC6, USP40, TNK2, PITPNM2, PACSIN1, NSD2, ZNF784, FA2H, SLC12A5, CYCS, GCOM1,
STUM, TMCC3, TOMM40, PGA5, NSUN5, EDEM1, CCDC77, TRIM65, ARHGEF19, PLXNA2, DFFA, GFRA1, RBFA, ULK2, SOX7, LINC03122, ENC1, PHF24, JUP, HOXC9, MCTS1, SLC25A15, SIGLEC1, ZMIZ1, EMID1,
TMC8, METTL21A, HIVEP3, ANO9, N4BP3, OPRD1, ZNF772, ADCY9, ABCC4, CDC42EP4, BST2, CD1E, ID1, IGSF9B, ABO, FOXF1, NT5C3B, SLITRK2, MAGEA5P, FAM53B, RBFOX3, MRI1, TMEM184A, DNAJC18, PIEZO1,
RTL10, STK24, PDGFB, EMC7, PTPRC, ZER1, FBXW11, MGMT, MTHFR, DGKD, HIP1, SERTAD1, PPP6R1, LRRC8A, EEF1D, BDKRB2, CNTNAP2, AGAP3, NR4A2, TBCC, SHF, TARBP2, GPAT4, IL15RA, SMPDL3B,
PLXNA3, CRTC3, OSGIN1, FOSB, MBOAT7, CCNG2, ULK1, PSME3IP1, NOTCH2, IFFO2, MED29, FSTL4, SACK1F, SLC6A9, RNASEH2B, IL2RB, LIPG, FZD1, DPYSL2, AKAP17A, FUS, CERS1, UBE3B, CDH22, LYNX1,
AGO2, SUSD1, GNA12, ELL, CRCP, GABBR2, RSPO2, HOMER2, EYA2, CCDC93, TM9SF4, SUPT3H, ERC1, TRAK1, MCRIP1, EPB41L3, INSIG1, CCDC69, PLAGL2, KCNK15, SHISA6, RHOBTB2, GRK6, FLYWCH1, ASCC1,
PDP2, EVL, TULP1, CRACD, AKT2, SURF4, SCML1, ZBTB40, COL6A2, NYAP1, PDCD1, PODN, C1QTNF6, CYB561A3, MFN2, FGFRL1, HOOK3, ADARB1, IQCE, NUDT19, GRIA4, CACNA1C, UBP1, MAFK, ECE1,
CCDC13, CLN8, ZBTB5, C9orf152, DAPP1, VAMP3, RAP1GAP2, PICK1, FAM169BP, CABP5, RGS12, ADRA1A, TP63, TSPEAR, ELFN2, ARHGEF37, EPB41, TBC1D20, SDK2, PNO1, TRIM11, GPR26, MYL9, PRICKLE2, BUB3,
AKR1C3, TMEM119, CLDN12, LONRF2, STIM1, NMUR1, GRK3, CTBP1, TLE3, RUNX1, NRG2, NSMCE1, INPP4A, DDX11, TMEM18, SGCD, USP13, ZNF740, CLUH, SMARCA4, NKX2-8, B3GNT3, EXOSC6, SCRT2, ARHGDIA,
CNTNAP3, LIMCH1, FGF14, F5, BCL9L, CSF1, HERC2, GNB1, GPBAR1, C1orf21, TMEM231, CHST10, ELAVL1, ZIC4, SECTM1, BEND7, TXNDC17, HPSE, PNMA8A, SPPL2B, FCRL5, TRIOBP, CNTNAP3B, HTR4, GRB10,
TNFAIP2, ADGRA1, NRN1, FAM78A, IYD, RAB35, UCK1, IL40, SBK1, IL17REL, N4BP1, SZT2, CLEC2D, STK40, C2CD2L, SURF6, PPIL2, PTPA, MKNK2, LENG8, SLA, GUCA2B, POPDC2, SELENOS, UNC13A,
IBA57, CALCOCO2, DLX3, KLC2, NUS1, SH3GL1, SGSH, EHD2, JAKMIP3, NRXN2, PSKH1, MIP, SOX6, ZFR2, TNRC6B, RASGRF1, KLF13, ORAI1, ESPNL, MEOX1, NLN, APCDD1, ACTN3, INTS1, VWA1,
FIGNL2, CES2, MGRN1, NFATC2IP, MTUS1, TLE1, USP30, STC2, MPV17L, FXN, TRDMT1, CD84, IVD, IGF1R, MYADM, SOX1, SUSD6, SCARF2, PHB1, ABAT, TPP1, SIRPA, SLC22A3, CACTIN, KIF3A,
PRKCSH, ZDHHC8, ST8SIA2, FAM167A, PLEKHN1, FRMPD4, STX1A, GMEB2, GAS2L1, POLL, AK2, PXMP4, MXD4, GRK5, C2CD4C, FMNL1, AMPD2, JRK, CTNNBIP1, POM121, FOXO3, PIANP, CUL5, BIN3, DNASE1L1,
TRAPPC9, TTC39C, ARHGEF2, RANBP3, PRRC2B, CLIC5, AGRN, BAZ1B, HOXA9, REXO1, KNOP1, HUWE1, KAZN, RUFY1, NCOA1, LMO1, SEPTIN9, MAP9, RAI1, PPP1R3B, TSHZ2, SSTR5, ZNRF1, POLR1A, SLC30A7,
CHRNA4, PRR14L, RGS11, USH1G, PPP1R16B, DGLUCY, APBA1, TNPO2, GNL3L, PPP1R13L, PYCR3, AARS1, ALX4, SHLD1, BBS5, SHANK1, SRC, TMEM158, ZBTB41, ICOSLG, NSD1, ACO2, SLC25A25, ZNF512B, REPIN1,
UNC5C, RAP1GAP, SRCIN1, PCBP3, PYGM, GSTM2, RAB26, GPD1, MUC6, SCARA5, TIMM22, CAMK2B, KIF21B, PEAK3, ADAM19, XYLT1, FGFR1, NR5A1, PPP1CC, ADPRHL1, CNTN2, LIFR, PPARA, EPM2AIP1, STX17,
USB1, SLC35D4, CLEC9A, PTK6, ACSF3, MUC13, SOX8, PPM1H, CACNG8, CAMK2A, RAB1B, SPHK2, ELN, VAMP1, ATP1B2, UBOX5, PRLR, PTGR3, ABHD8, RAB11FIP3, FLNB, CRTC1, POLR2M, TBKBP1, KIF1A,
ZNF493, CEP170B, LDLRAD2, SBNO1, ANKRD33B, MAP6, ADM2, SSC4D, FOXA2, HIC2, ZBTB46, GATA5, LEPROT, GPR65, EPAS1, DHRS12, CHRDL1, MMP17, ADO, GID4, CREB3L1, DAG1, SNX8, EPCIP, ZBED3,
CENPB, SUMO3, ATCAY, PLTP, LYN, SLC6A8, MOB3C, GATAD2A, B4GALNT1, EPB41L5, RNF24, SLC14A2, GAS1, ADGRA2, AMMECR1L, MFRP, PTPRT, LILRA6, CARM1, ADGRB2, RTL6, C5orf15, SHOX, GPR17, DGAT1,
DCSTAMP, PHF21B, TLCD3A, FOXE3, POM121C, TCIM, SFRP1, C1QTNF5, GRHL2, SCAMP4, SLC6A12, POMT2, RASGEF1C, DGKQ, TMED1, CDS2, CACNG7, TMEM105, PRKCB, C6orf47, PLEKHM3, HIF1AN, RRP1B, NLRP8, CACNA1H,
DSG2, TOLLIP, FBXW8, SDC2, FBXO44, ZBTB47, CUX1, S100A16, UBR7, CASK, H2BC18, LEFTY2, ZDHHC22, DMWD, ABL2, IQSEC3, MTSS2, MIOX, LCNL1, PRDM16, AMOTL2, ILF3, TGFBRAP1, KCTD16, SSH1,
GPRIN1, EPHX1, SIDT2, KIF3B, APLN, DELE1, ZBTB39, EFHD1, CDC45, CCL25, FAM193B, KLHL42, LINGO1, SLC44A4, NKX6-3, THBD, SLC30A9, KCNQ3, ANKRD54, SPRN, C19orf25, ITGB4, MTCL1, POFUT2, SLC7A5,
PODXL, SVOP, FANCF, ELAVL3, SHANK2, S100A7A, SLC2A6, MRPL15, CCDC9B, RASL10B, CAMKK2, ST3GAL2, DPP6, ZFPM2, SRGAP3, NOL9, PLEKHB1, KIAA0040, OTX1, HSDL2
